Organism: Xenopus tropicalis
Source: Alliance of Genome Resources disease annotations
Evidence codes: IEA electronic annotation

Associated genes (8):
- tbxas1 (thromboxane A synthase 1): marker via orthology, IEA based on Tbxas1 (Rno)
- LOC101732468 (hepatitis A virus cellular receptor 1 homolog): marker via orthology, IEA based on HAVCR1 (Hsa)
- LOC105946938 (interleukin-1 beta-like): marker via orthology, IEA based on Il1b (Rno)
- LOC100488536 (hepatitis A virus cellular receptor 1 homolog): marker via orthology, IEA based on HAVCR1 (Hsa)
- timd4 (T cell immunoglobulin and mucin domain containing 4): marker via orthology, IEA based on HAVCR1 (Hsa)
- agt (angiotensinogen): implicated via orthology, IEA based on AGT (Hsa)
- ptgds (prostaglandin D2 synthase): marker via orthology, IEA based on LCN2 (Hsa)
- il1b (interleukin 1 beta): marker via orthology, IEA based on Il1b (Rno)

Further genes annotated to more specific terms (4):
timp1, mmp9.2, bmp4, tbx18

Disease: hydronephrosis
An urinary system disease that is characterized by swelling of one or both kidneys due to incomplete voiding of urine.
Identifier: DOID:11111
Synonyms: hydronephroses
Parent terms: is a urinary tract obstruction; is a kidney disease
Child terms with annotated genes: congenital anomalies of the kidney and urinary tract 2 (4)
